microRNA set: Wnt/beta-catenin Signaling Pathway in Leukemia
Species: Homo sapiens
Database: miEAA, miRPathDB WikiPathways mature

microRNAs (59):
hsa-miR-5009-3p, hsa-let-7a-3p, hsa-miR-374a-5p, hsa-miR-199a-5p, hsa-miR-6764-3p, hsa-miR-34a-3p, hsa-miR-371a-3p, hsa-miR-449a, hsa-miR-29a-3p, hsa-miR-184, hsa-miR-224-5p, hsa-miR-374b-5p, hsa-miR-196b-5p, hsa-miR-34a-5p, hsa-miR-378a-3p, hsa-miR-29b-3p, hsa-miR-497-5p, hsa-miR-6838-5p, hsa-miR-451a, hsa-miR-19a-3p, hsa-miR-148a-3p, hsa-miR-16-5p, hsa-miR-424-5p, hsa-miR-15a-5p, hsa-miR-6885-5p,
hsa-miR-107, hsa-miR-195-5p, hsa-miR-15b-5p, hsa-miR-34c-3p, hsa-miR-885-5p, hsa-miR-206, hsa-miR-365a-3p, hsa-miR-518c-5p, hsa-miR-891b, hsa-miR-30a-3p, hsa-miR-34b-5p, hsa-miR-21-5p, hsa-miR-152-3p, hsa-miR-3162-3p, hsa-miR-155-5p, hsa-miR-369-3p, hsa-miR-5010-3p, hsa-miR-138-5p, hsa-miR-323a-5p, hsa-miR-135b-5p, hsa-miR-125a-5p, hsa-miR-3191-5p, hsa-miR-101-3p, hsa-miR-1246, hsa-miR-27a-3p,
hsa-miR-6824-3p, hsa-miR-126-3p, hsa-miR-5692b, hsa-miR-708-5p, hsa-miR-5692c, hsa-miR-6747-5p, hsa-miR-494-3p, hsa-miR-212-3p, hsa-miR-135a-5p
